RISC-loading complex
Drosophila melanogaster, Gene Ontology annotations

A trimeric protein complex required for the formation of a mature RNA-induced silencing complex (RISC). In humans the complex is composed of the endonuclease Dicer (DICER1), TRBP (TARBP2) and the Argonaute protein Ago2 (EIF2C2/AGO2). Within the complex, Dicer and TRBP are required to process precursor miRNAs (pre-miRNAs) to mature miRNAs and then load them onto Ago2. Ago2 bound to the mature miRNA constitutes the minimal RISC and may subsequently dissociate from Dicer and TRBP. This complex has endoribonuclease activity.

Identifier: GO:0070578
Synonyms: microRNA loading complex; miRLC
Parent terms: is a endoribonuclease complex
Aspect: cellular component
Evidence codes: IBA biological aspect of ancestor; IDA direct assay; IEA electronic annotation; IGI genetic interaction; IPI physical interaction; ISS sequence or structural similarity

Genes annotated directly (8):
- DIP1 (DISCO Interacting Protein 1): part of, IBA
- Dcr-1 (Dicer-1): located in, IDA PMID:15918769 | part of, IPI with loqs, AGO1 PMID:19451544; ISS; IBA
- AGO2 (Argonaute 2): part of, IDA PMID:16287716; IDA PMID:17123955; IDA PMID:17662944; IPI PMID:20639883; 2 more
- loqs (loquacious): part of, IPI with loqs, Dcr-1 PMID:19451544; IPI with loqs PMID:29040648; IBA; IEA
- r2d2 (r2d2): part of, IDA PMID:15550672; IDA PMID:17662944; IPI PMID:20639883; IDA PMID:26257286; 3 more
- AGO1 (Argonaute-1): part of, IDA PMID:17662944; IPI with loqs, Dcr-1 PMID:19451544
- Dcr-2 (Dicer-2): part of, IDA PMID:15550672; IDA PMID:17662944; IPI PMID:20639883; IDA PMID:26257286; 4 more
- blanks (blanks): part of, IBA
